Set: CNS interneuron
Species: Danio rerio
Database: FishEnrichr library Phenotype GeneRIF Predicted zscore
Set type: genes predicted for the term from their co-expression with genes already linked to it

Genes (99):
snw1 cxcr4a mych etv5b gdf3 pbx4 esco2 cdt1 pnn cyp26a1 tdgf1 ncaph cfdp1 slc43a1a lfng akap12b dkc1 sall4 dbx1b chd7 sfrp1a ttk rbmx pnrc2 smo
ddx27 dvl2 rarab noto nipblb nusap1 vgll4l sox11a nop10 tp53 her7 desi2 stm cdc25b cdkn1ca cdc6 kri1 ror2 ssrp1a pcdh18b her5 arf5 hes6 hcfc1a brd2a
aurka ezh2 cnot8 hdac1 snai1a bmp2b bms1 ryk ruvbl1 gpc4 gbx1 mapk14a tbx16 dtl id1 wnt11 cdkn1bb asb11 foxi1 snu13b dld atp2b1a elavl1a dhx16 vrtn
prim1 leo1 tbxta vox apela pou5f3 ddx39ab bmp4 sae1 uhrf1 lhx5 sox11b etv4 ctcf sox3 rac1a bmp7a smarca4a fbl ccnd1 fdx1 fzd7b sp1 eve1
